Organism: Mus musculus
Source: miEAA, NPInter mature

microRNAs (24):
mmu-miR-128-3p, mmu-miR-139-5p, mmu-miR-149-5p, mmu-miR-191-5p, mmu-miR-193a-3p, mmu-miR-193b-3p, mmu-miR-3064-5p, mmu-miR-3085-3p, mmu-miR-328-3p, mmu-miR-344e-3p, mmu-miR-376c-3p, mmu-miR-377-3p, mmu-miR-411-3p, mmu-miR-431-5p, mmu-miR-491-5p, mmu-miR-497a-5p, mmu-miR-6367, mmu-miR-6369, mmu-miR-6394, mmu-miR-6395, mmu-miR-6539, mmu-miR-668-3p, mmu-miR-7003-5p, mmu-miR-7229-5p

microRNA set: NONMMUG004839
